regulation of skeletal muscle contraction
Homo sapiens, Harmonizome dataset GO Biological Process Annotations 2015

Any process that modulates the frequency, rate or extent of skeletal muscle contraction. (Gene Ontology, GO_0014819)

Link: http://amigo.geneontology.org/amigo/term/GO:0014819
Set type: biological process

Genes (7):
GSTO1, CASQ1, CAV3, DMD, ATP2A1, GSTM2, KCNJ2
